DNA translocase activity (GO:0015616)
Saccharomyces cerevisiae, YeastEnrichr library GO Molecular Function 2018

Set type: genes annotated to a Gene Ontology molecular function

Genes (30):
- ARP7 (Arp7p)
- ARP9 (Arp9p)
- HTL1 (Htl1p)
- ISW2 (DNA translocase)
- LDB7 (Ldb7p)
- NPL6 (Npl6p)
- RAD54 (DNA-dependent ATPase RAD54)
- RDH54 (DNA-dependent ATPase RDH54)
- RSC1 (RSC subunit protein RSC1)
- RSC2 (Rsc2p)
- RSC3 (Rsc3p)
- RSC30 (Rsc30p)
- RSC4 (Rsc4p)
- RSC58 (Rsc58p)
- RSC6 (Rsc6p)
- RSC8 (Rsc8p)
- RSC9 (Rsc9p)
- RTT102 (Rtt102p)
- SFH1 (Sfh1p)
- SNF11 (Snf11p)
- SNF12 (Snf12p)
- SNF2 (SWI/SNF catalytic subunit SNF2)
- SNF5 (Snf5p)
- SNF6 (Snf6p)
- SSL2 (TFIIH/NER complex ATPase/helicase subunit SSL2)
- STH1 (RSC chromatin remodeling complex ATPase subunit STH1)
- SWI1 (Swi1p)
- SWI3 (Swi3p)
- SWP82 (Swp82p)
- TAF14 (TATA-binding protein-associated factor TAF14)
